# pheochromocytoma/paraganglioma syndrome 5

Organism: Xenopus laevis
Source: Alliance of Genome Resources disease annotations
Evidence codes: IEA electronic annotation

A paraganglioma characterized by the development of neuroendocrine tumors, usually in adulthood that has material_basis_in heterozygous mutation in the SDHA gene on chromosome 5p15.

Associated genes (2):
- sdha.L (succinate dehydrogenase complex subunit A, flavoprotein (Fp) L homeolog): implicated via orthology, IEA based on SDHA (Hsa)
- sdha.S (succinate dehydrogenase complex subunit A, flavoprotein (Fp) S homeolog): implicated via orthology, IEA based on SDHA (Hsa)

Identifier: DOID:0061220
Synonyms: Paragangliomas 5; PGL5; PPGL5
Parent terms: is a Hereditary Paraganglioma-Pheochromocytoma Syndromes
